# TSPAN12

Organism: Homo sapiens
Source: Harmonizome dataset Pathway Commons Protein-Protein Interactions
Set type: interacting protein
Association: protein-protein associations from low-throughput or high-throughput protein-protein interaction data
Measurement: association by data aggregation

tetraspanin 12. The protein encoded by this gene is a member of the transmembrane 4 superfamily, also known as the tetraspanin family. Most of these members are cell-surface proteins that are characterized by the presence of four hydrophobic domains. The proteins mediate signal transduction events that play a role in the regulation of cell development, activation, growth and motility. [provided by RefSeq, Jul 2008] (NCBI Entrez Gene Database, 23554)

Genes (6):
NDP, HNF1A, HNF4A, FZD4, NRF1, LRP5

Link: http://www.ncbi.nlm.nih.gov/gene/23554
